Organism: Homo sapiens
Source: Gene Ontology annotations
Aspect: biological process
Evidence codes: TAS traceable author statement

Genes annotated directly (2):
- CHST1 (carbohydrate sulfotransferase 1): involved in, TAS PMID:9405439
- CHST7 (carbohydrate sulfotransferase 7): involved in, TAS PMID:10781596

Further genes annotated to more specific terms (47):
ACADM, AKR1E2, PHKB, GYG2, GSK3B, GYG1, ATG2B, GABARAPL1, STBD1, PHKG1, EXT2, G6PC1, UGP2, EPM2A, MGAM, PRKAG2, PGM2, PYGM, GAA, HAS1, WIPI2, ATG2A, HAS2, WIPI1, PPP1R3C,
AGL, GYS2, PYGL, PHKA1, HAS3, WDR45, NR1D1, FUT9, ATG12, PHKG2, ATG3, PER2, GBE1, PYGB, EXT1, NHLRC1, PGM1, RB1CC1, FUT3, GYS1, PHKA2, WDR45B

GO term: polysaccharide metabolic process
The chemical reactions and pathways involving a polysaccharide, a polymer of many (typically more than 10) monosaccharide residues linked glycosidically.
Identifier: GO:0005976
Synonyms: polysaccharide metabolism
Parent terms: is a carbohydrate metabolic process; is a macromolecule metabolic process
Child terms with annotated genes: polysaccharide biosynthetic process (21); polysaccharide catabolic process (24); glucan metabolic process (40)
